dopamine neurotransmitter receptor activity, coupled via Gs
Bos taurus, Gene Ontology annotations

Combining with the neurotransmitter dopamine and activating adenylate cyclase via coupling to Gs to initiate a change in cell activity.

Identifier: GO:0001588
Parent terms: is a dopamine neurotransmitter receptor activity
Aspect: molecular function
Evidence codes: IBA biological aspect of ancestor; IEA electronic annotation

Genes annotated directly (2):
- DRD1 (dopamine receptor D1): enables, IBA
- DRD5 (dopamine receptor D5): enables, IBA; IEA
